Gene list: Shared 9 Lavin Et Al. 2014
Species: Homo sapiens
Database: Enrichr library MAGNET 2023
Set type: genes differentially expressed in disease samples or models against controls
Resource: https://magnet-winterlab.herokuapp.com/

Genes (178):
ATP5F1C NDUFA12 DAB2 OS9 CEACAM1 SNRPG LAMP2 RPS13 EIF3K GPR132 RPL34 CCR1 BTG1 ASNSD1 MRPL30 VWA5A ATP5PO ARL11 EIF3F NDUFV2 UQCR11 TMEM50B RBPJ RPL26 TPT1
UGT1A1 PSMB1 TXN2 RPL37 ACOT9 TLE3 RPL11 RAP2A RPL7 C12orf57 RPL28 PRCP TAF10 GUSB THAP11 SNX3 RPL22 RPS10 CMPK1 RPS24 RPS12 RPS27A RPL35 GOT2 MBNL1
SOCS3 COX5B DYNLL1 RPL10A RPL6 GFER RPL31 DNAJB1 ARID5A RPL36A TSPAN32 POLR1C RPLP2 YWHAE UGT1A5 TOMM7 RPS27 RPL36AL RPL5 TIFAB GAS7 SEC61B FLNB HSPE1 SEC11C
UQCRH COX7A2L WDR89 FAU ATP5MC2 ADAM15 PSMC4 PGS1 TTYH3 ST8SIA4 NDUFB11 COX7A2 LDLR RPS5 MRPS24 RPS14 LDHA ATP5MF NPM1 RPS15 RPS16 CBFA2T3 CCT4 ARHGEF10L MDH2
EIF3M HSD17B10 RPS28 RPL18 NAA10 RPL23 UGT1A9 GAMT PSMD6 RPL4 PTGES3 FDPS ARHGEF6 EEF1B2 UGT1A10 C5AR1 EIF3C CSF2RBP1 CSNK2B ADH5 NXT1 ATXN10 RPL15 PDCD5 RPL35A
RPL13 RPLP1 CNIH4 CD93 RPS19 NDUFB2 GMDS RPS26 SUB1 ATP5PD NME2 RPL32 TUBB6 SNX20 SERP1 POLR2J RPL9 RPSA RPS7 RPS17 ATG3 SELENBP1 FCGR2B VDAC2 ATP5F1D
RPL27 ATP5MC1 BAG3 DGKD RPL14 NACA ITPRIPL2 BTF3 KRTCAP2 RPL8 OPRM1 UBA52 TSC22D3 SRGN XBP1 RPL29 HINT1 RPS20 NDUFA6 MYADM EIF3I RPS27L EDEM1 RPL36 NCF4
RPL10 ATP5MG MTPN
